GFI1 (growth factor independent 1 transcriptional repressor) (part 1 of 3)
Homo sapiens, TFLink, small- and large-scale evidence

Targets (8997):
TSLIG1, SEPSECS, PLPP7, UGT8, ALKAL2, YLPM1, DHRSX, PCP2, KIF3C, CKAP2L, KIF5C, GRM4, MPHOSPH9, MBTPS1, ARHGAP36, PFKFB3, SKAP1, GPR84, NSRP1, CYFIP1, ZFP57, YARS1, NFKBIB, TIMM17B, MMS19,
IRAG2, IL6ST, NUP50, MYZAP, CHMP3, ZNF551, SYT17, PLCXD2, CFAP69, NEK11, CDKL4, TMEM117, TIPE1, TBX15, LRR1, CCDC117, STRN3, ZNF607, NSMCE2, POP7, IPO7, FOXN2, MRPL46, OSBPL2, HMGCR,
ANKH, SKIDA1, VCPKMT, ZCCHC17, ALG1, CKS2, GEMIN8, SLC4A2, IQGAP1, PRORP, WNT8A, SAMD3, ZNHIT6, QSOX1, ZFP36L1, LY96, RRP15, TMEM45A, SLF1, BANK1, SEC14L1, BLTP2, TXNIP, FABP6, HFM1,
SLC35E4, CFAP210, CCDC80, CYBC1, DOP1B, CABLES1, MIR9-1HG, COBL, XPA, ZKSCAN5, ZBED8L, DCAF4L1, PPP1R14C, TWF1, LYVE1, QTRT1, ATG4B, MLST8, XPO1, ACBD5, PPAT, LRSAM1, CEP57L1, NACC2, GCC1,
WFDC1, CD276, YAE1, RNF11, NDUFB3, ACVR2B, ILF2, NOX4, RNF41, EP300, VAT1, BMP7, FAM184A, RNASE2, MS4A10, MED7, TMEM267, DCUN1D1, MMACHC, LIN54, MAP4K1, NLRC5, SMAD4, SDS, FCGRT,
TENT2, ZDHHC7, ATG3, HACE1, ZKSCAN8, YWHAZ, AAK1, SYNC, MRC2, RIMS1, RAE1, RNF145, SHF, SLC12A7, ELMOD3, MAP2, PARP6, MGLL, EGLN2, RACGAP1, STRIP1, ZNF596, PABIR3, IFFO1, RYR2,
CSF1R, H2AX, CES1, MYDGF, MED25, IGSF3, DNM3, PLA2G4C, MRPL34, PPP1R16B, SPG7, CCDC28B, MMP27, FIG4, MSL1, BIN1, TRIM9, LIMD2, SSC4D, SLA2, TRAV8-2, CTBP1, HELT, MAPK15, PHACTR4,
GTPBP2, FYTTD1, SETD2, ZNF32, SGF29, SNX30, RCC1L, EIF3B, NECTIN2, HINT3, MAF1, MERTK, FBXO8, SNU13, COL14A1, PIAS3, XPNPEP1, RPN2, PIGP, TRAF3IP2, MRPS31, IDH3B, TBC1D32, CDH10, TTK,
RASGRP2, PEDS1, C18orf63, PPHLN1, SLC35B1, SUPV3L1, CCDC12, FKTN, TSLIG3A, ZCWPW2, CADM1, SIRPB2, FOXRED1, RAB29, PHF10, HNRNPA1L2, S100Z, TIGAR, GPR33, IMPACT, LRRC27, NPDC1, RAB35, NAE1, AP3M2,
ALG8, LINS1, DUS3L, ZNF223, TPGS2, KAT7, MAD1L1, NFYB, TMEM123, ZEB2, ATRIP, KCNK12, CFAP157, RABGGTA, SLFN13, TRGJP, GLT8D2, MOSPD3, HDHD2, PSMC6, SEPTIN10, OTOP3, ZSCAN31, NTMT1, AFF1,
RPS18, FKBP7, DHX29, CCNB1IP1, MYLK3, SGK3, ID3, PPP2R1A, EFNA4, ZNF335, ENG, JPT2, SRFBP1, MSANTD1, SEPTIN1, SPTSSB, MAGI2, NAAA, PAN2, ARID1B, SP5, LAX1, FZD6, CCND3, ZNF277,
TMEM163, GDAP2, PRKRIP1, FAABTP, ATF6B, FAM43B, ARL2, SIRT6, COX7A2L, GAB2, AK9, MED20, CEP63, TMEM185A, TRIM68, DENND5A, CLMP, DCK, TBC1D4, ITGB1BP2, SCML2, AFMID, EGFR, TRPC7, KANSL1L,
BCAS4, OPLAH, DACH1, C12orf76, CYB5R3, SERINC4, USF3, EFNB1, DNAAF4, WRN, TAF12, RASL11A, ARMH3, ZNF141, CXCL5, VGLL4, TRIOBP, MED27, BRD8, ILK, FKBP15, KCNK18, THOP1, ARRDC4, C1orf216,
ZNF502, ENTREP3, RPH3A, UBTF, RTL8A, TLK2, BHMT, SULF1, CCDC28A, BMPR2, S100A11, PEA15, CD36, ZC3H3, KYAT1, MRGPRF, CUEDC1, DOK6, KCNN4, PSMD11, ZC3H7B, VCPIP1, RNF34, C4orf17, RBM34,
ABCB7, KRR1, STAT5A, ADGRL3, SMPD2, AK4, TCF12, PRCP, FNDC1, RTCA, SLC29A2, OSCP1, STMP1, BIRC6, LYST, TUBA8, ORC1, PHACTR1, ASAP1, MAP4K3, UBALD1, ZNF670-ZNF695, KIAA1755, PLAG1, ATP6V1D,
TAX1BP1, NKPD1, TPST2, BCL2, PIWIL4, MED17, THG1L, ANKRD36B, ZNF785, RPL39L, ENPP4, CALCOCO2, TARDBP, TMEM160, ZNF699, AGA, SFXN2, MROH7, MTARC1, SLC24A4, LCE2B, PRXL2A, ABCC12, CFH, IGFBP6,
IL16, RPRML, NEMF, ANPEP, GFUS, TMEM63C, SCN4A, SCGN, IGSF23, CHKA, SAMD8, TKT, GPBP1, EMD, MARK3, MTMR14, S1PR5, TRABD2A, THAP6, EFHB, ELOVL2, RBM7, ITIH3, SMARCA2, STXBP4,
ATPAF1, CD63, VPS25, RPP21, MAFG, IL18R1, CCDC110, LRRC8C, WDR7, P2RX7, KCNT1, LGALS2, CLUH, DDIT4L, CNDP2, FMO5, OSGEP, OASL, ANP32A, P2RX5, PSMB10, RPS6KA2, HIP1R, SEC11C, HNRNPA2B1,
ZNF804A, ARSK, ZBTB9, SLC9A4, PMEL, RASAL2, NBEAL1, VAMP5, PABPC1, IFT88, CYP4V2, DPM3, NUP188, CCR4, ST7L, RUNX2, TNFRSF1A, DCTN3, VPS26A, NR2E1, BANP, HIRIP3, INTS5, MYOM2, TNS2,
GFER, SLC17A7, DONSON, FAM204A, RERE, ADHFE1, CCDC170, COQ8B, IER3IP1, UBE3B, NGRN, MYL4, SLC25A44, SLC37A3, PTGFRN, ZNF284, PGBD3, NARS2, FBXW11, CDC42EP1, TMEM14C, TBL3, PCYT1A, GTF3C6, LORICRIN,
USP34, FRAT1, LCA5, HMGB1, BLOC1S5-TXNDC5, PIGW, CD8A, PIAS2, PPM1L, C5orf63, STIMATE, NFKBIZ, RMI2, ASPSCR1, ANAPC2, IL17RB, AFG2B, TTLL6, STRADB, FRMD6, CPNE5, SLC28A2, NBAS, CALN1, RALB,
CCDC138, RASIP1, LYSMD3, LRPPRC, NOPCHAP1, DHRS7B, ARHGAP15, PLXNB1, EIF5A2, KRTAP19-2, MYO3B, CAPZA1, SNX10, LGI2, NOVA2, ST6GALNAC2, ROBO3, CPLX2, SERPINI1, PEX16, MROH5, OGFRL1, FHL3, ACSL1, RNF149,
METAP1, EGR3, RASD1, SLC39A10, RANBP9, TMEM213, SALL2, RNF31, PDZD7, IGFLR1, SCAF4, ASB8, RSRC1, ZNF782, USP40, PFDN6, SPRYD4, RYBP, MAP1LC3B2, LCE1B, SAMD12, UBE2V2, TMEM37, ATP11A, SRGAP3,
SLC35D4, MRPS18A, MRPL47, SYNPO2L, SEMA3F, ACP6, EXOC4, EZH1, HBQ1, LRFN5, RFFL, SIGLEC15, CMTM1, IDI1, TMEM50A, CAD, PPP3R1, TMEM14EP, RIPK2, CCT6A, DGKD, NOP16, GPX2, RASGRF2, COMMD6,
BRCA2, DACT1, GGCT, FASTKD2, DNAAF10, MSRB3, CAPG, NSMCE1, IRGQ, CLMN, ADAMTS17, ATG7, EFCAB7, GTPBP8, COMMD3, ALKBH3, CBFA2T2, CEP72, MRPL27, PSMD5, UAP1L1, CA11, CPED1, CAPN12, ZNF326,
IRAK1, HYDIN, OR5C1, VAV3, ALB, PDE1A, ACE, PTS, SSX2IP, RIMS3, HMGCLL1, SESTD1, PHKA1, DOCK4, CERS2, PITRM1, TRIM38, MOV10, SNX12, PPFIBP1, S100A16, COMMD1, ANKRD52, POLR2M, ATXN3,
FAM111B, ANXA8L1, KARS1, SEC23B, ANKRD12, BAZ2A, RPH3AL, ASCL3, FEM1A, ARHGAP29, STXBP5L, FANCL, CEP19, C2CD5, CYP2E1, TOX4, EDRF1, ANXA11, CDH8, ARNT2, MPHOSPH8, BOC, PARP9, PDP2, INIP,
CRX, NECTIN1, MTG2, USP21, KCNK9, FES, S100A12, TESC, ICE1, CPEB3, MIS12, FHL1, KY, USP19, NUDT2, CCRL2, ELMOD2, LRRC17, POLE4, TRMT10C, ZNF84, PIGV, RP1, HMX3, SRCAP,
CC2D2B, TRAM1L1, NAP1L4, PTGER3, POLRMT, RRP8, PGAM1, RHCE, ENGASE, HAS2, IREB2, MRPS28, RGMB, ABHD12, HMGB2, C16orf89, RPRD1A, SMU1, DIDO1, DUSP10, ZNF671, LGALS4, SLC25A10, TTL, TMOD1,
MMS22L, INO80C, ZNF706, GRIA1, SLC39A3, EPHX1, GSTZ1, UTRN, EYA1, NBL1, PCP4, MFSD1, GABRA1, KCNMA1, SYCP2, OTUD5, EFL1, PPP4R4, ACACA, RPS19, RPS6KA1, RPL29, CCDC82, INPP5A, TSPAN12,
PIGU, PARPBP, TMTC2, TUBB1, CD59, TSEN54, PSMB2, RNF181, RUVBL1, TTC33, RTF2, CRBN, CYB5R4, BORCS7, PGD, MAGEE1, FMC1, CCT5, TCF7L1, MRPS22, ARHGAP18, MNS1, CCDC181, RAB39A, RBM5,
PRPF18, CIMAP1C, TSEN2, INSIG2, RFX3, ANKRD23, ING4, NANOS3, ANKMY2, CASP2, DDX31, EIF3J, SOWAHB, TTC7A, PDCD4, PECAM1, LGR6, NFIL3, ASCC3, ODAD1, EGFL8, ACOT7, ZCCHC8, GIMAP1, MYO10,
C2orf42, CHURC1, KNL1, LRIF1, TP53I3, GAS2, TPCN2, PGAM5, STK39, HARS2, ZNF655, KCTD18, CDH1, DTWD2, STARD6, EIF2B1, ALDH5A1, OR2V1, CSRP2, DDA1, ZNF581, ENPP2, AKTIP, ZFHX3, POLR3D,
SERPINB4, TAF1B, ECH1, HECW1, SNX7, NCAM2, UCK1, SDC1, RGS10, SLC46A3, IGLV6-57, KDM1A, PHLDB2, STIP1, ADM5, ZNF26, RPS25, SRP9, YIPF4, TRBV6-6, CD33, MDP1, MSI2, CACNA2D1, DERA,
OPRD1, ASB10, ANP32B, CFL2, REV1, DDX24, RNF220, EXOC5, USP50, PLA2G6, NAA50, SNAP23, SLC35D2, CFAP144, OXNAD1, ZBED4, IL12RB2, PLOD2, TAF13, CACNB1, DKK1, EEF2K, TMED1, GNA14, VAV2,
AMN, MCTS1, RNF168, ELAC1, TADA2B, FREY1, TNRC6B, LZTS2, RNPC3, SPZ1, OLFM3, ROPN1L, NLN, CCDC127, CCDC157, GPR6, PPFIA3, RAD51B, GJA10, PLD4, SMYD5, CAPN1, IGHD6-13, EBAG9, NCR3LG1,
DSTYK, SMG9, CDKN1A, JAK1, CHRNB2, HARS1, PDP1, SLC17A6, NKX6-3, KLHL35, OSBPL6, KCNS2, NDUFC1, NDUFC2-KCTD14, KLHDC1, PRKRA, SCGB1A1, SPIDR, RING1, CCN5, ZNF182, CGGBP1, ACAD8, UBE2W, PODXL,
SETMAR, CNIH3, RASGEF1C, NTS, CCDC47, SLC38A5, ISY1, DAG1, ZNF160, ALG10, ATOSB, FBLN5, YWHAE, UNC5C, HACD3, GDF9, SGPL1, POLR1D, NDUFC2, DCHS2, ITLN2, DNAH10, NAGPA, RABGEF1, OTULINL,
IL4I1, STK32C, H1-4, ZEB1, SHOX2, HTR1A, ETFRF1, SENP1, ING1, ZDHHC11B, MPP2, TGIF1, YPEL5, PPM1M, CCR7, PPP1R11, WNT11, GID8, LIPC, INTS13, MCOLN3, PRKCSH, AKR1A1, TIGD5, FUT8,
PPP1R1C, NOAZFP, IFT70B, CLASP1, WBP1L, DEPDC7, FAM168A, ILDR2, DYNLL1, EPDR1, ODAD3, ZGPAT, MAP3K8, SUCLG1, FBXO11, NDUFB9, ITPR1, WNT4, PTGER2, BCKDHA, SCARF2, CCN6, PLCD1, PAGR1, C4orf33,
PTBP1, NEK4, PNMA8C, SP1, SCML4, SMIM8, NCOA2, OCSTAMP, PLEKHA1, TUBB6, BRD4, MRNIP, ST3GAL4, VPS13D, POLR2C, MSH3, NEBL, STT3A, METRN, CNOT4, CST7, ITGA11, CSPP1, PKIB, GAPDH,
PGAP6, SLA, BSDC1, SYT16, VRK3, NUDCD1, LTAP1, COBLL1, STK17B, LURAP1, TPMT, CNTRL, EARS2, NHLRC3, CCDC88C, TAPBP, MAP3K13, FADS2, YKT6, PDS5A, CYTH4, NPC2, ATP5PO, TRMT13, SLC46A1,
KIF14, MRPS7, SLC17A9, FANCM, VAMP3, TAMALIN, NTHL1, STAT3, NKX3-1, ARMH4, NDUFB7, MFAP3L, DESI2, HERC3, ZBTB45, XAB2, RIMS2, PICALM, AP5S1, CTSS, BMP1, C1orf74, MIA3, CALR3, DAZAP2,
NEUROG3, SIRPB1, ZNF574, MADD, CAMK1D, TERF2IP, CHD9, SLC25A12, AOAH, ZNF148, RAB2A, APOL4, IFT43, ZNF664, SPATS1, WDR13, SNRPG, KDELR1, MAOB, MIPOL1, RP2, TMSB10, LAMB3, ANK3, NPAS3,
BEST1, PIP5K1C, FAM117B, NEXN, TBCD, ADAR, PLXNA3, MLF2, SMOX, LARP4, RADX, YOD1, DIO3, RAB5C, SLC25A36, PSTPIP2, SFT2D1, BBS10, ATP6V1H, NTNG2, ST18, ZNF419, SDK2, RAD9A, NFKBIA,
PDCD11, WWOX, H2BC11, EFTUD2, TSC2, DPH6, CENPV, KSR1, POC1A, EOLA2, PDLIM7, KLHL4, LTB4R, TRAC, KRTAP10-4, ADGRF1, TUBGCP3, MRTFA, MYO1C, MOK, C2orf81, GRK3, TRPS1, MBOAT7, PPP2R2A,
TUBGCP4, UBE2F, SMKR1, VPS37C, ACTN4, FAM47E, DCTPP1, CXCL14, ZMYND19, NMNAT1, COP1, SCO1, SPCS3, XKR9, PLCG1, C4orf51, MAP7, FAM185A, ERAP1, ALG11, CEP295, DISP2, ZNF696, ZNF462, PAK1IP1,
ZNF653, DHFR, RBBP9, PMP22, CPD, C3, SMARCA5, MARCHF6, KLC1, CTNND1, FBXO17, PPP4R2, UNC119B, ADARB1, PITPNC1, LYZ, SH2B2, VOPP1, DIAPH2, RHOC, NOSIP, TYK2, PYCARD, GBX1, BTBD9,
SYT8, ERICH2, ZNF311, NDUFS4, GPER1, HP, ZNF146, TNNT2, CAST, KATNAL2, CNTN2, ATP8A2, RHOJ, WRAP53, TESPA1, PSAP, ADAMTS7, TOR1A, NUDT15, ROR2, LAMA3, TSG101, ZNF212, RPS29, CAPRIN1,
CBLN2, CLPB, KANSL2, N4BP2, MRPL33, ZNF304, RHOBTB3, ABHD10, RAB3D, MRO, GTPBP10, CSGALNACT1, GTSE1, UBE2D2, PGP, PLEKHA7, POU2F3, SNCB, CDKL5, FCAMR, NCSTN, MEIS2, NEK2, E2F5, CRTAC1,
CSNK1G2, WDR90, ZNF519, CRY1, H2BC15, ZNF707, TMCO6, HPF1, CYP39A1, RIMOC1, ITPR3, CEBPG, CD48, CTHRC1, RASGRP3, TOM1, STING1, TOR3A, NUDT7, ZNF582, METTL1, PTPRH, WDR27, FANCC, HSD17B12,
FFAR2, ATXN2, ZC3H15, SIGIRR, ETNK1, SCAF8, LRIG3, ANKRD27, NDUFAF3, PSMD10, MEPCE, ITSN2, CGN, CC2D2A, NOP58, RPS23, DBF4, PSMG2, BOLA3, ABCA5, OLR1, OSBPL8, ESRRB, CCDC150, EIF4E3,
COX11, NSUN3, MRPS14, SPOP, PMM1, TRMT10A, GPD2, GPHRB, CFAP96, MRPS9, KLK8, MOSMO, MLLT1, SPTB, SET, ITM2A, TRIM2, PTDSS1, ATP8A1, FTSJ3, KCNAB2, SLC38A11, TP53BP1, CNTN5, ARK2C,
MYO9B, SCAMP3, GPR137C, L3MBTL1, ZNF772, RALGDS, MGST3, ACD, PRDM13, RSU1, PPP2R2D, PROKR1, METTL21A, DCTN6, CXCL1, B9D1, MAP3K1, SLC49A4, ZBTB6, ZC3H14, SLC7A13, GLIPR1L1, SOCS2, FGF17, RELL1,
PLXDC1, INSYN2B, TMEM25, FAM81A, NGFR, SAYSD1, CSF3R, UXS1, ROBO2, NAT14, WEE1, PPP2R5B, PNISR, LYRM4, TRAPPC2, LARGE2, GABBR1, MAD2L1BP, DDAH2, NOL11, SUMO1, KIFC3, NDUFS2, SRXN1, RPL10A,
TCEA1, CRY2, SLC14A2, ZNF717, MPPED2, ADISSP, MON1B, SHKBP1, CSMD1, WHAMM, BCAR1, DGKE, TRGV9, STARD3NL, CAVIN1, ABRACL, SUPT6H, EIF3E, DNAH5, MKRN1, PDCD10, PLEKHA6, PAXIP1, PLCE1, CATSPERE,
ZMYND8, LILRB5, STAG3, TRAPPC11, ZBED1, APOBEC3G, KLHL17, CHSY1, EPM2AIP1, WASL, ZNF593, WDR37, LMO2, FAM227B, SORCS2, ANKRA2, CD24, MMUT, LDLRAD4, SLC7A6, KLHL23, CCDC92, DAXX, PPP2R3B, PRNT,
LZTR1, ACKR3, CRYBG1, NUGGC, SOX13, REST, CHRM1, GUF1, YTHDF1, SLC2A11, BRK1, MLLT10, GAPT, MTCL1, SNAP91, EVPL, CPNE6, SLC5A5, HSD17B7, BLOC1S1, TNKS, ANKFY1, PLK4, RPL35A, TMEM101,
RNF208, MRPL42, C21orf58, UBP1, SLC4A5, CCDC124, FURIN, IFT56, MKS1, HELB, IGLV3-32, WDR89, RNF111, LRRC58, NSD2, HERC5, MARCHF4, SDHC, GBP5, HPS1, UBAP2, VPS45, MZT2A, ANTXR2, CHD7,
PJVK, CLEC5A, EXD3, NFKBID, B3GAT3, RTL10, C12orf60, ATOX1, EIF5, OIT3, TCF7, SLC26A10P, PABPN1, PIH1D1, PNPLA5, IGDCC4, GRK4, ZNF503, FAM133B, PXN, GPR150, VCAN, DAP3, FAM76B, SLC36A1,
MDH1, FGFBP3, ZNF23, HNRNPH1, APOL3, ANKRD50, RPN1, WNT7A, CLEC10A, GADD45GIP1, CD34, SH3GL1, P2RY1, STIM1, PRPF38B, UBE2B, TMEM54, LNX1, NOCT, IL1RAP, PTPN23, FHAD1, COX6B2, ALPL, EPHB2,
RABGGTB, RABIF, ARHGDIB, CALB2, LETM2, ACOX3, CHIT1, THSD4, CEP250, SLC16A9, MAP2K1, TRMT6, DAGLA, SYS1, CCDC18, NUDT18, ZNF517, MRPL51, B4GALT5, MACO1, ZNF770, MOB1A, PARP16, C1orf53, FHIP1A,
LRGUK, HSP90AB1, PTPRE, POGK, ANXA6, OSR2, EIF2AK1, CSF2RA, TSTD2, GLS, SLC39A5, UQCC1, CCDC14, CPSF7, MOGS, CAMTA2, LRRC63, ACTR1B, LMAN1, ACSS3, IFT46, NAPSA, TBC1D31, TMEM254, GPAT3,
VPS8, OSCAR, TNC, NEDD8-MDP1, COPS5, TGOLN2, PDCD6IP, GALNTL6, LILRA6, KLHL2, TNFRSF11B, SYNPO2, CTDSP1, PPP1R37, ANXA2, ASH1L, BRSK1, GALNT6, NDUFB2, HDAC1, CDK1, MFN1, RSPH1, CNGA1, RBSN,
SHANK2, LFNG, ITPK1, RAB17, TSSK3, STX12, HDIP1, PBRM1, RBL2, SYMPK, ZNF260, DCAF15, RGS2, KIF5A, KCNIP1, FBXO4, L2HGDH, NDUFV1, EPG5, SPI1, DBF4B, GULP1, URM1, ADGRB3, ANKRD13D,
NEUROD4, GLDN, ACTMAP, GPRASP1, NIPSNAP3B, KXD1, OTOP2, KCNIP2, ANKLE2, RUBCN, DSCAML1, ERP44, MAP4K5, NEK9, RLF, PRDM1, RPL27A, CRPPA, NOVA1, TMEM131L, STPG1, MS4A1, ZC3H7A, PARP2, SPPL2A,
ZBED6, SYCE3, FHL2, CMKLR1, TIGIT, ADGRF3, SLC12A1, HSPE1, GMFG, BCAS2, CYBRD1, PCP4L1, NGEF, SNRPA, ZNF491, EIF4E1B, GIMAP7, ZNF790, ROR1, STAT6, ZSWIM6, RALY, ZNF217, B4GALT7, GDF5,
ABHD13, PYGL, LDLRAD2, OBSCN, RHOH, ATR, SCYL3, SLC25A20, AMOTL2, PPRC1, NKIRAS1, NRG1, CCDC126, THRAP3, MBD6, SDCCAG8, COL1A1, MESD, CACNB3, ESRP2, MRFAP1, SUPT20H, NRL, SMNDC1, DUS4L,
STAMBPL1, INSL6, GTPBP3, PINK1, ARHGAP25, CARS1, CMPK2, EEF1E1-BLOC1S5, ACOX1, GOPC, PKP3, DGAT1, SLC45A1, ERBB2, HK2, DEDD, TFEB, FFAR4, TMEM59, ACVR1, COPS2, SLC10A3, NPLOC4, ITCH, PPIL6,
ZP3, ARHGEF17, MAP1S, PIF1, ENTREP2, SVIP, MDGA1, CBX3, DLGAP2, SPINT2, PIM2, ERCC3, MRAP2, SLC9A1, KCNK4, NR4A1, EMC9, INPP5K, RCAN1, HGH1, SIRT7, SYP, HINT1, NCR2, SUSD3,
ZNF8, CERT1, OSBP, NDUFA3, SYBU, TSPAN11, RAD18, MAPK11, CXCL10, EXPH5, RSPH4A, ADAMTSL5, LRRC59, IGDCC3, ATAD5, TP53I13, SACK1G, SLC27A1, EMC10, WDR46, MOCS1, NAMPT, CFL1, CDPF1, NUP205,
LRFN2, GCC2, NIF3L1, DDX42, CTSD, EFNA5, TNFSF4, RBM14, PRKDC, TRBV14, CCDC86, CIAPIN1, LRCH3, FAM120A, ECI2, SCN4B, SHLD3, RBMS1, HSD17B6, GAB1, BRI3BP, SPMIP4, BCL9L, TRUB2, MGA,
AMOT, UBFD1, TRAPPC9, GART, COPS3, APBA3, UQCRQ, CERS4, SPINT1, MIPEP, ARF3, CDKN2C, PPP1R3B, NKD1, NUDT5, SNX29, RAET1E, UBR5, RPS20, PAM16, SLC35C1, DEFB124, DNAAF9, RIMBP2, AKT1S1,
DMC1, COL6A1, CEP95, DNAAF3, PLCB1, USP47, NUDT3, RPL22L1, NUP210, PIGBOS1, LRP4, TIGD6, IQGAP2, SETD1A, TFR2, TSEN15, LSM6, TMEM230, HEMK1, LRRC7, MMEL1, PALM, RHBDF2, IGKC, SYTL3,
GBA2, XXYLT1, TCF3, NFATC1, FLNB, CHMP7, KAT2B, BMPER, AVL9, LMO7DN, PGPEP1L, CHD2, TRIML1, TLL1, OSTM1, MCPH1, SSBP3, NLGN1, ADGRF2P, SLC4A1AP, FAM107B, IGF1, ZRANB3, GAL, FAHD2A,
HIF1AN, RSAD1, ZNF30, NABP1, CFAP58, PSMD13, MISP3, B3GNT3, PRKAB2, EVL, S100A5, PARN, AFG2A, NPY, TANGO6, DNAJB6, MLF1, IQSEC1, LRP10, LMNB1, TASOR2, AHNAK2, ARPC3, ARRB1, AGBL1,
TRAP1, VWDE, TMEM143, ARHGAP22, TRGJ1, CNOT11, PHLDB3, CDNF, ADGRE1, SPATA12, INKA2, NHSL3, ZNF684, HAUS4, TENM2, TRBV27, FYCO1, LRMDA, MAP3K7CL, CYP4F3, PAFAH2, RAP2C, AMPH, CUL9, VARS2,
HDDC2, TMEM255B, ZNF254, KIF25, SLC8B1, PRUNE2, ESYT2, ZFP28, BHLHE22, RSRC2, SLC25A29, PSMC5, MROH8, TXNRD3, AP3S2, IFT25, ZNF583, FRRS1, DHDDS, IFITM2, MORF4L1, SLC1A7, PIK3R2, ADPRS, MAGOH,
UBE2Q1, CMTR2, HINT2, ETNPPL, PLPPR5, ZNF616, TRAF6, ADA2, GINS4, CDC42SE2, LIPH, CEACAM21, DLG2, KCNC2, TPRN, HDLBP, AHCY, JADE3, LRRC28, EME1, FCHO1, GEMIN6, MED15, VEPH1, TBX10,
ETV3, SEC31A, CFAP20DC, NUP98, NEO1, EML2, CD55, MECR, SMURF1, HNF4G, CATSPERG, TNFAIP8, FASTKD4, LUC7L2, MRFAP1L1, FOXI3, MAP3K14, TMEM181, MLH3, MON2, NTRK3, RAD21, UBE3C, PDXK, ERG,
AKR1C1, CDKN2AIP, IL12B, SPATC1, SFXN5, CARF, NDUFAF6, RBCK1, ZBTB20, C3orf86P, TCEANC2, KHSRP, NAGA, SIRT1, KCNMB3, TNIP2, ZMAT3, RAB5A, SNCAIP, CTDSPL, FAM216A, SLC26A4, AIDA, CNPPD1, NF1,
TUT4, RAG2, PPDPF, MOB3A, SHPRH, CBX1, PER3, DUSP2, PDE7A, PRSS23, C10orf90, PTPRU, CCDC137, GPX5, LSM4, OLIG1, MBD1, FBXO43, NDE1, EZR, UBA52, NFKB1, RNFT2, GNA12, MATN1,
ZMYND15, PFKFB4, SEZ6L, CAPN7, TAF1D, TRBV23-1, WDR43, PRPF19, PLK2, INPP1, ARVCF, RNF19A, NPHP1, CFAP119, UFSP1, MXD4, ANKZF1, ENOSF1, OIP5, ITPRIPL2, SS18, FBXW7, RHEX, SLC52A2, ZNRF2,
RETREG2, CDCA5, ZNF154, HEATR5A, TMED2, ZNF365, TRAPPC2L, ZDHHC11, EIF2D, LZTS3, URI1, RAB28, IGSF9, ARL4A, ZNF490, ADGRA2, HOXA10, NDST1, CBFA2T3, SETDB2, SLC20A1, TM7SF3, RBBP5, CASP8, TTC7B,
PTPN12, NCAPG2, POLE, PHIP, PON3, MRPS24, ARHGAP23, SF3B2, HOXB7, CDC42BPB, MND1, CEP76, FBXW2, ASMTL, PPP1R3C, PIP4P2, ATXN1, SFTA2, LRP3, EPC1, SEH1L, CEMIP2, MATCAP2, DSCC1, FAM199X,
BNIP2, SRD5A3, FAM194C, SART3, TPM1, KCNJ6, LUZP1, ZBED3, RILPL2, CILP, DVL3, ACSM6, TOP3A, ARL17A, NAGK, CT62, NCAPH2, MYBBP1A, SOAT1, DHRS11, GNPTG, TRIM37, CCDC88B, HGS, ZNF527,
TRIM32, ADORA1, CDC73, OGFOD3, POLR2E, SLC25A3, RNF103, MSN, C18orf54, ELL3, MAP2K7, RBMS2, TSC22D4, ACOX2, E2F6, ARHGEF11, BAZ1A, MSH6, TIMM44, HHEX, METTL9, PRXL2C, RASSF5, HPCAL4, ADSL,
HEYL, AADACL4, IKZF3, NFU1, CCDC134, ZCCHC4, RSL24D1, RAB23, GTF2A2, PNPLA4, SLC45A4, EOGT, TTC12, TRAV12-1, USP36, TRAV18, UBL4B, TTC1, SGMS1, AP3S1, BEND3, RPP30, ORAI2, ALG1L2, ZFAND6,
COQ8A, FADS1, SH3RF2, GEMIN2, SOX21, RRP1, ZNF224, POLE3, CITED4, TLR3, SETD5, TMEM62, ZNF20, ABCG1, RBM8A, GPR35, COG1, PSD3, S100A14, DDX23, IDH2, DYNC1H1, PDZD2, ZFP2, WDR20,
TMEM63B, SVOP, HLA-DMA, MVB12A, PCMTD2, RHOT2, ARPC4, CPLX1, WIPI1, H1-3, MS4A14, ECHDC2, UGDH, ZBTB39, PON2, RAB3IL1, BAG1, ARL8A, STAT1, OCRL, ABCC10, KIAA1671, BABAM2, PEX5L, MCRS1,
DIAPH1, ATG9A, H2BC3, CDCA7L, DPYSL3, ITGB5, PURG, PNMA2, TPRG1, NANP, GRB2, ABHD16A, RFX7, CTNNA1, ALDH3A2, KCNS3, ZNF391, OR9A2, GOLGA2, SUGT1, HABP4, GNL3, EXTL2, CLP1, GDNF,
ABR, PAPSS1, PHF21A, MMP28, ARHGAP12, ADAMTSL4, FMNL3, NUB1, SEPTIN8, DUSP16, SUV39H1, ZNF140, DLD, SUSD4, SGO2, INTS2, CACNA1H, PLXNC1, APBB1IP, SIRT4, SEPHS1, TOR1AIP1, FBXO34, MUL1, PSME2,
PNKD, EPB41L5, FAM13C, ENDOV, APBA1, HNRNPCL1, NAV1, ZBTB18, RPS13, C20orf96, FAR2, ERI3, NFYC, UGT3A1, HOXA6, NFIX, OAZ3, ZNF638, MXD1, ARHGAP20, ENOX1, CUL4B, NCOR2, GALNS, RWDD4,
COG5, UBE2O, CLTCL1, KDSR, TMEM223, MAPK8, RBBP7, LTBP4, TNPO2, FXR2, LOC102723971, RNF214, METTL5, TARS3, SLC35E3, ASPHD1, EPS8L1, EI24, USP32, CCDC88A, ARHGAP26, CEACAM7, ZNF484, ANKRD28, PAFAH1B1,
MAD2L2, ZDHHC9, NSG1, WBP4, SLC39A6, MAN2B1, TSLIG2, IL5RA, PRSS27, SREBF2, SRSF2, MAST1, TENT5A, VPS35, SENP3-EIF4A1, TSNAX, SERPINE2, SESN1, DPH3, PRIM2, PXK, RAD51, CLDN16, NSUN5, FAM193A,
GATC, PCOLCE2, C3orf80, RHOT1, TEX46, H2BC4, NPPB, PRRG2, HSD17B11, HSPD1, KHDRBS3, DCAF6, ZSWIM2, TTLL5, PCDHGA10, IDUA, SMIM3, TEX261, SPAST, CHMP4B, CARHSP1, FGL1, ENY2, BTK, KMT5B,
STAB1, UBA1, RHEB, KLHL14, CCNY, CENPO, HSD3B7, CADPS, DET1, MTMR12, FAM219A, MAMLD1, PIK3IP1, ERMN, TTC23, PPFIA4, PEAK3, ATG4A, CLCA2, HID1, B3GNT2, RAPGEF6, SPDYA, RAB3IP, ISOC1,
DRG2, WDFY4, RIGI, SPINK2, PPIH, MAP3K12, SERPINB9, MAP2K4, FRA10AC1, CDH22, VPS29, TLCD4, SRRM1, SIRT3, MSANTD3, PHF23, IKZF1, BTF3L4, TNS3, PPP1R3F, CNN3, LILRA1, GCSH, GARS1, DCAF17,
SNRPD1, RICTOR, ZNF713, MTIF2, TRBV13, RHBDF1, SLC25A18, MLC1, YIF1A, YPEL2, TOMM34, CHCHD6, MRS2, VPS33B, RPS6KB2, DDI2, EGF, AKNAD1, ZMPSTE24, TLE3, EEF1AKMT4-ECE2, RGL4, LZTFL1, ETNK2, FTCD,
ATP6V0A2, ZSCAN21, ATG101, GNAL, RAB2B, ZC3HC1, CERS3, ZFHX2, FAM91A1, SMAP2, ERCC5, PKD2, CCT8, PLEKHM3, ZNF518B, CAT, RAB18, SYNE4, ENDOD1, SPATA7, SPATA2, PELO, APOBEC2, PLS1, IRAK3,
TCEAL1, TCF4, MTHFD1L, PARP4, CDC20B, IWS1, SMIM15, CDCA2, DRAM2, ROS1, GNPTAB, ATP1A1, CDC34, PREB, PALD1, IFT74, TRAF3IP3, SLC35F5, RCBTB2, CD247, CIMIP4, CR2, ZNF536, ADGRV1, COPS8,
H2AC12, AKAP7, PROX1, ACTR3B, ZNF688, ZCCHC14, CCDC102B, CCNE2, PXMP2, CD82, HSPE1-MOB4, RB1CC1, SLC6A17, KRIT1, TAF15, CSTF1, PRR3, STAU2, KIF17, HMGN2, CIB4, PSAT1, SNRPD3, KCNQ4, ADAMTS3,
PCF11, DHX58, JKAMP, HS3ST5, CDO1, COX5B, PSMD12, HOMER2, NRBP1, ERRFI1, MAP3K7, PIP4K2C, HR, CELF1, LRRC8B, CCPG1, AREG, QRSL1, LRWD1, CHST3, GSTA4, KCMF1, ST6GALNAC1, MPDU1, LRRC23,
ANKDD1A, HSPA13, PHKA2, RAD51D, TMSB4X, PHF19, PCLO, RAB26, TMEM14B, LIN37, KCNH7, ORAI3, MRPL58, PPIB, BIRC7, SAFB2, EPHB1, PSMA5, PTGS2, CCS, PELP1, IKZF2, STARD7, TMEM217, PIGM,
GPR55, PJA1, BAHD1, GSDMC, EVI5, ARHGAP27, DLG1, PRKAA1, FGF10, DCUN1D5, SLC10A7, SKI, GABBR2, NEDD9, CTNNAL1, DDX50, CHRDL1, IL1R1, UBR4, SNAP29, TMEM144, C1orf174, CACTIN, FAM131A, TTC8,
ITSN1, TAF1C, LACRT, MICALL1, MELTF, CARS2, FBXO27, INPPL1, ZFP69B, SMYD3, PDE10A, ZNF821, TRBV7-3, IGHMBP2, OTUB1, ABCC5, TNFAIP1, NHEJ1, ABCC4, CENPW, CIT, DHRS1, TSSC4, KIAA0319, RNF144A,
TM9SF4, ITK, MGAT5, GIPC2, VIRMA, SLC25A27, IGKV6-21, PBX1, TMEM128, NR2C1, MTO1, DDB2, MTUS1, NOP14, PIGG, LCP2, HEY1, TONSL, TCF20, FASN, STOX2, TSLIG3B, DPM1, USP16, PLIN4,
EFNA2, SBNO1, THAP5, MUSK, SBDS, FNBP4, DTX3L, MICAL2, MAFA, EYA4, MKRN2OS, TMC6, CHERP, MPHOSPH6, AHI1, RBM12B, SLCO5A1, UBE2A, SUN2, ZNF264, DCC, ZXDC, RUNDC3B, EPS8L3, SNRNP200,
GALNT16, NFIB, AIP, RNF182, RPL23A, SIGLECL1, TOR1AIP2, MYBPHL, RPL41, PIK3R6, COPS6, IL6R, IKZF5, DCP2, PIERCE2, DERPC, IL19, TBK1, RAB11B, PSMB9, MYL10, MEMO1, MTERF3, ERICH6, FAM53B,
PDE3A, SNAPC3, KCNB1, ZNF266, ZBTB32, PDE6G, TNFRSF10C, AGBL5, BDH1, SHISA3, CTXN1, KCTD9, CEP44, SLC26A11, LTBP2, PMPCA, TRAPPC10, SLC25A39, TASOR, CELF2, NPTN, SSB, TENM4, TDRKH, TSR2,
CDON, GMIP, ENPP1, CDC42EP4, BIVM-ERCC5, RANBP3, NPAS1, PRR5L, DOK7, DNAI7, PAAF1, HOMER1, PTK2, GOLM2, TMCC2, ICMT, DDX41, CDCP2, CYP26A1, LRRD1, LYL1, TTLL9, TMEM259, CXCL16, FAAP24,
EPHA3, EN2, PLEKHG4, RGS3, DUSP22, LDB1, BIRC3, CRACDL, SYT14, ZNF488, NPIPB2, RPRD2, WDR5B, LDLRAP1, DVL1, PAM, ST8SIA5, NAB1, IFI16, RC3H1, SLC27A3, PRR19, MCM5, PDE2A, TATDN3,
MANBA, PTPRG, THAP7, FAM228B, KDM1B, MMP2, CEP135, LSP1, TDRD10, WDR74, CRB2, TACC1, PRPF40B, INAVA, MID2, C1orf167, ZNF165, SDCBP2, IMPDH2, SEMA6A, HECW2, EPHX3, PTGR1, VCF1, AMPD2,
PDZD8, PEX5, ZDHHC2, ACP2, ZNF487, MBIP, LRP11, UBXN10, ZNF420, IFI35, ZWINT, SYT11, MAOA, C5orf34, SOX6, ENTPD3, PXDN, VIPR2, MSTO1, INTS3, TTF2, CNIH1, SGK1, H2BC18, GFRA3,
TEX55, FAM171B, N4BP1, KCNIP3, IMMP1L, IGSF10, UBE2V1, IFT52, PTPN4, MTMR4, SORCS3, SMYD2, DHRS7, SYNRG, CROCC, LRRC20, CDK18, CUX2, MIMS2, ASPH, THOC5, ACBD6, HSPA14, WDR31, HLF,
STATH, CIZ1, HAAO, PDK3, CTSH, IDH1, SEL1L2, KCNQ2, NIT2, SMIM35, WBP2, ASXL1, MRM3, DPP7, STEAP1B, ANO7, TLCD4-RWDD3, EHBP1, DEF6, ATP5MG, DLK2, UBR3, HMMR, ITGB1BP1, TFIP11,
SYAP1, OLA1, DDHD2, GFM2, TRIM6-TRIM34, BRD9, RCOR1, PELI3, CD22, ADAMTS15, KBTBD3, PTK2B, SNAP47, RPS5, PHTF2, MTREX, PUM2, LRRC56, GRPR, ANKRD29, ZNF397, FLT3LG, RAN, ZFAND5, NIPSNAP3A,
ISLR2, KIF11, AFF3, GTF2H1, ATP6V1G2-DDX39B, COL4A6, E2F3, XYLT1, TADA3, GREB1, ACTN2, CARD8, RGS14, PDGFD, GLI2, SPINDOC, ADIPOR2, IL40, DNAJA3, COMMD2, NMT2, LGR5, EIF4G3, HIF1A, ENTPD2,
DEFB123, RHOQ, PPM1A, ELSPBP1, USP12, H4C1, KAT5, CARINH, RTN4RL1, TRIM35, ANKRD7, TXNDC16, ASF1A, IMPA1, PRSS21, PCOLCE, NADK, NIBAN2, MPZL3, MORC2, COQ10A, USP54, MRPL10, CYCS, BST1,
RPL13, THAP2, REXO4, NKTR, TXNL1, SPRED2, DESI1, NPC1, TRAPPC6A, MBNL3, RBBP6, HDX, NUP85, CHML, COIL, FBXO2, RSRP1, MED24, POLR2J3, FBXO7, CDC25C, HPX, RAB11A, ZNF879, AXDND1
